# GINS4

Organism: Homo sapiens
Source: miEAA, NPInter mature

microRNAs (9):
- hsa-miR-1252-5p
- hsa-miR-139-3p
- hsa-miR-154-3p
- hsa-miR-382-5p
- hsa-miR-410-3p
- hsa-miR-485-3p
- hsa-miR-487a-3p
- hsa-miR-539-3p
- hsa-miR-580-3p
